Pathway: nerve growth factor signaling pathway
Species: Rattus norvegicus
Database: Rat Genome Database Pathway Ontology annotations
Description: Nerve growth factor (NGF) signaling pathways control a variety of processes such as neuronal cell differentiation and axon growth. Members of the NGF family are best known for their anti-apoptotic role as mediators of neuronal cell survival.
Identifier: PW:0000169
Parent terms: is a neurotrophic factor signaling pathway
Evidence codes: IDA direct assay; IMP mutant phenotype

Genes annotated directly (2):
- Sos1 (SOS Ras/Rac guanine nucleotide exchange factor 1): IMP PMID:15728722
- Src (SRC proto-oncogene, non-receptor tyrosine kinase): IDA PMID:15546918
